# hyperekplexia 3

Organism: Xenopus tropicalis
Source: Alliance of Genome Resources disease annotations
Evidence codes: IEA electronic annotation

A hyperekplexia that has material basis in homozygous or compound heterozygous mutation in the SLC6A5 gene on chromosome 11p15.

Associated genes (1):
- slc6a5 (solute carrier family 6 member 5): implicated via orthology, IEA based on SLC6A5 (Hsa), Slc6a5 (Mmu)

Identifier: DOID:0060698
Synonyms: HKPX3; SLC6A5-related condition
Parent terms: is a autosomal dominant disease; is a autosomal recessive disease; is a hyperekplexia
